Organism: Homo sapiens
Source: miEAA, NPInter precursor

microRNAs (2):
hsa-mir-99b, hsa-mir-492

microRNA set: SP1
